GO term: D-xylose metabolic process
Species: Homo sapiens
Database: Gene Ontology annotations
Description: The chemical reactions and pathways involving D-xylose, a naturally occurring plant polysaccharide.
Identifier: GO:0042732
Synonyms: D-xylose metabolism
Parent terms: is a pentose metabolic process
Child terms with annotated genes: D-xylose catabolic process (1)
Aspect: biological process
Evidence codes: IEA electronic annotation

Genes annotated directly (2):
- UXS1 (UDP-glucuronate decarboxylase 1): involved in, IEA
- XYLB (xylulokinase): involved in, IEA

Further genes annotated to more specific terms (1):
DHDH
